Relations of Homo sapiens ATRX in curated interaction databases, through Pathway Commons

ATRX interacts with ABLIM3 (BioGRID) [PMID 34162889]; ADNP (BioGRID) [PMID 34162889]; AKT1 (BioGRID) [PMID 24462114]; ANAPC7 (BioGRID) [PMID 35831314]; ANO7 (BioGRID) [PMID 32176628]; AP3B1 (IntAct/BioGRID) [PMID 27173435]; AR (BioGRID) [PMID 35785414]; ATN1 (HPRD) [PMID 14645126]; AURKA (BioGRID) [PMID 28218735]; BCR (BioGRID) [PMID 36736316]; BLM (BioGRID) [PMID 19671661, 34780483]; BMI1 (BioGRID) [PMID 26468281]; BRD4 (BioGRID) [PMID 30554943, 31239290, 32416067]; BRD9 (BioGRID) [PMID 32457312]; CACTIN (BioGRID) [PMID 34780483]; CALM1 (BioGRID) [PMID 15840729, 35271311]; CALM2 (BioGRID) [PMID 15840729, 35271311]; CALM3 (BioGRID) [PMID 15840729, 35271311]; CBS (IntAct) [PMID 35914814]; CBX1 (IntAct/BioGRID) [PMID 26496610, 35271311]; CBX3 (BioGRID) [PMID 34079125, 36129980]; CBX5 (IntAct/BioGRID) [PMID 10699177, 15882967, 20110566]; CCDC71 (BioGRID) [PMID 34780483]; CCSER2 (IntAct/BioGRID/HPRD) [PMID 16169070]; CCT8L2 (BioGRID) [PMID 33961781].
ATRX interacts with CDC27 (BioGRID) [PMID 34162889]; CDK5RAP2 (IntAct) [PMID 35709258]; CENPA (BioGRID) [PMID 34079125]; CENPC (BioGRID) [PMID 34780483]; CEP126 (IntAct/BioGRID/HPRD) [PMID 16169070]; CFDP1 (BioGRID) [PMID 34780483]; CFH (IntAct/BioGRID) [PMID 17296936]; CFTR (IntAct) [PMID 31324722]; CHMP4B (BioGRID) [PMID 31586073]; CLIC6 (IntAct) [PMID 35914814]; CNOT1 (IntAct/BioGRID) [PMID 26496610]; COX4I1 (IntAct/BioGRID) [PMID 30021884]; CREBBP (BioGRID) [PMID 28680062]; CSNK2A1 (IntAct/BioGRID) [PMID 32707033, 33961781, 35271311]; CSNK2A2 (IntAct/BioGRID) [PMID 32707033, 35271311]; CSNK2B (BioGRID) [PMID 35271311]; DAXX (IntAct/BioGRID/HPRD) [PMID 12953102, 14990586, 15252119, 20147399, 22102817, 23135716 and 17 more]; DDX20 (IntAct/BioGRID) [PMID 27173435]; DISC1 (IntAct) [PMID 31413325]; DNAJC8 (BioGRID) [PMID 33957083]; DOT1L (BioGRID) [PMID 34780483]; DSCAM (IntAct) [PMID 35914814]; EAF1 (IntAct/BioGRID) [PMID 27173435]; EEF1B2 (BioGRID) [PMID 35831314]; EIF2AK1 (IntAct/BioGRID) [PMID 27173435].
ATRX interacts with EIF4A2 (IntAct/BioGRID) [PMID 17353931]; EPB41L3 (BioGRID) [PMID 33961781]; ERC1 (BioGRID) [PMID 34162889]; ESR1 (IntAct/BioGRID) [PMID 31527615]; ESR2 (BioGRID) [PMID 29509190]; EZH2 (IntAct/BioGRID/HPRD) [PMID 9499421, 25417162, 27634302]; FANCD2 (BioGRID) [PMID 31180492, 31628488]; FEV (IntAct/BioGRID) [PMID 35140242]; FMR1 (IntAct) [PMID 31413325]; FUBP1 (BioGRID) [PMID 34780483]; GATAD2A (BioGRID) [PMID 34780483]; GATAD2B (BioGRID) [PMID 34780483]; GID8 (BioGRID) [PMID 24981860]; GTF2F1 (BioGRID) [PMID 34780483]; H1-2 (BioGRID) [PMID 23329831]; H2AC4 (BioGRID) [PMID 23329831, 27248496]; H2AC8 (BioGRID) [PMID 23329831, 27248496]; H2AX (BioGRID) [PMID 28190324]; H2BC10 (BioGRID) [PMID 34079125]; H2BC13 (BioGRID) [PMID 23329831]; H2BC21 (BioGRID) [PMID 23329831, 35271311]; H2BC4 (BioGRID) [PMID 34079125]; H2BC6 (BioGRID) [PMID 34079125]; H2BC7 (BioGRID) [PMID 34079125]; H2BC8 (BioGRID) [PMID 34079125].
ATRX interacts with H3-3A (IntAct/BioGRID) [PMID 20110566, 20211137, 20504901, 20651253, 24530302, 24981860 and 4 more]; H3-3B (IntAct/BioGRID) [PMID 20110566, 20211137, 20504901, 20651253, 24530302, 24981860 and 4 more]; H3C1 (IntAct/BioGRID) [PMID 21421568, 29568061, 33961781, 34079125, 36089195]; H3C10 (IntAct/BioGRID) [PMID 21421568, 29568061, 33961781, 34079125, 36089195]; H3C11 (IntAct/BioGRID) [PMID 21421568, 29568061, 33961781, 34079125, 36089195]; H3C12 (IntAct/BioGRID) [PMID 21421568, 29568061, 33961781, 34079125, 36089195]; H3C13 (BioGRID) [PMID 21666677, 21666679]; H3C14 (BioGRID) [PMID 21666677, 21666679]; H3C15 (BioGRID) [PMID 21666677, 21666679]; H3C2 (IntAct/BioGRID) [PMID 21421568, 29568061, 33961781, 34079125, 36089195]; H3C3 (IntAct/BioGRID) [PMID 21421568, 29568061, 33961781, 34079125, 36089195]; H3C4 (IntAct/BioGRID) [PMID 21421568, 29568061, 33961781, 34079125, 36089195]; H3C6 (IntAct/BioGRID) [PMID 21421568, 29568061, 33961781, 34079125, 36089195]; H3C7 (IntAct/BioGRID) [PMID 21421568, 29568061, 33961781, 34079125, 36089195]; H3C8 (IntAct/BioGRID) [PMID 21421568, 29568061, 33961781, 34079125, 36089195]; H4C1 (IntAct/BioGRID) [PMID 23329831, 28514442, 30804502, 33961781]; H4C11 (IntAct/BioGRID) [PMID 23329831, 28514442, 30804502, 33961781]; H4C12 (IntAct/BioGRID) [PMID 23329831, 28514442, 30804502, 33961781]; H4C13 (IntAct/BioGRID) [PMID 23329831, 28514442, 30804502, 33961781]; H4C14 (IntAct/BioGRID) [PMID 23329831, 28514442, 30804502, 33961781]; H4C15 (IntAct/BioGRID) [PMID 23329831, 28514442, 30804502, 33961781]; H4C16 (IntAct/BioGRID) [PMID 23329831, 28514442, 30804502, 33961781]; H4C2 (IntAct/BioGRID) [PMID 23329831, 28514442, 30804502, 33961781]; H4C3 (IntAct/BioGRID) [PMID 23329831, 28514442, 30804502, 33961781]; H4C4 (IntAct/BioGRID) [PMID 23329831, 28514442, 30804502, 33961781].
ATRX interacts with H4C5 (IntAct/BioGRID) [PMID 23329831, 28514442, 30804502, 33961781]; H4C6 (IntAct/BioGRID) [PMID 23329831, 28514442, 30804502, 33961781]; H4C8 (IntAct/BioGRID) [PMID 23329831, 28514442, 30804502, 33961781]; H4C9 (IntAct/BioGRID) [PMID 23329831, 28514442, 30804502, 33961781]; HAT1 (BioGRID) [PMID 24981860]; HDAC1 (HPRD) [PMID 14645126]; HDAC4 (BioGRID/HPRD) [PMID 15964851]; HMGB1 (IntAct/BioGRID) [PMID 29721183]; HNF4A (IntAct/BioGRID) [PMID 35140242]; HNRNPD (IntAct/BioGRID) [PMID 30021884]; HNRNPL (BioGRID) [PMID 28611215]; HOXD13 (BioGRID) [PMID 34780483]; IMP3 (BioGRID) [PMID 33961781, 34780483]; ING1 (BioGRID) [PMID 33961781]; LMNB1 (BioGRID) [PMID 35271311]; LRIF1 (BioGRID) [PMID 34780483]; LRRK2 (IntAct/BioGRID) [PMID 26496610]; LUC7L2 (IntAct/BioGRID/HPRD) [PMID 16169070]; MACROH2A1 (IntAct/BioGRID) [PMID 25417162, 26373281]; MBD3 (BioGRID) [PMID 34780483]; MCM2 (BioGRID) [PMID 34162889]; MCM4 (BioGRID) [PMID 34162889]; MCM6 (BioGRID) [PMID 34162889]; MCM7 (BioGRID) [PMID 34162889]; MDM2 (BioGRID) [PMID 28875283].
ATRX interacts with MECP2 (IntAct) [PMID 17296936]; MEN1 (BioGRID) [PMID 27872097]; MFAP1 (IntAct/BioGRID) [PMID 27173435]; MKRN2 (BioGRID) [PMID 32460013]; MORC2 (BioGRID) [PMID 34780483]; MRE11 (IntAct/BioGRID) [PMID 23329831, 24651726, 27171262]; MTA1 (BioGRID) [PMID 34780483]; MTA2 (BioGRID) [PMID 34780483]; NAA40 (BioGRID) [PMID 33916271]; NAF1 (IntAct/BioGRID) [PMID 27173435]; NBN (IntAct/BioGRID) [PMID 23329831, 24651726, 27171262, 34780483]; NEK1 (BIND/IntAct/BioGRID/HPRD) [PMID 14690447]; NOMO1 (IntAct/BioGRID) [PMID 30021884]; NOP56 (BioGRID) [PMID 34162889]; NSD1 (BioGRID) [PMID 24412544]; NSD2 (BioGRID) [PMID 31248990]; NUCKS1 (BioGRID) [PMID 32876692, 35271311]; PAF1 (BioGRID) [PMID 34780483]; PCNA (IntAct/BioGRID) [PMID 24651726, 29937341]; PHC1 (BioGRID) [PMID 34162889]; PML (BioGRID) [PMID 23222847, 34780483]; POLD1 (IntAct/BioGRID) [PMID 27173435]; PRC1 (BioGRID) [PMID 31586073]; PRKDC (BioGRID) [PMID 23329831]; PTEN (BioGRID) [PMID 30631154].
ATRX interacts with PTN (IntAct/BioGRID/HPRD) [PMID 16169070]; PTPN4 (IntAct/BioGRID/HPRD) [PMID 16169070]; PYHIN1 (IntAct/BioGRID) [PMID 25665578, 28077445]; RAD1 (BioGRID) [PMID 23329831]; RAD50 (IntAct/BioGRID) [PMID 23329831, 24651726]; RAD51 (BioGRID/HPRD) [PMID 9321665, 10851248, 12205100, 12750285, 15466868, 16990250 and 5 more]; RAD51AP1 (BioGRID) [PMID 32876692]; RAD9A (BioGRID) [PMID 23329831]; RASSF1 (BioGRID) [PMID 28875283]; RBM11 (IntAct) [PMID 35914814]; RBM14 (IntAct/BioGRID) [PMID 27173435]; RBM39 (BioGRID) [PMID 34162889]; RFC1 (BioGRID) [PMID 29937341]; RPA1 (BioGRID) [PMID 23329831]; RRBP1 (IntAct/BioGRID) [PMID 30021884]; SALL1 (BioGRID) [PMID 34780483]; SENP6 (BioGRID) [PMID 34780483]; SETD2 (BioGRID) [PMID 34162889]; SETD7 (BioGRID) [PMID 35831314]; SETDB1 (BioGRID) [PMID 27029610]; SIRT6 (BioGRID) [PMID 34244565]; SLF2 (BioGRID) [PMID 34780483]; SLX4 (BioGRID) [PMID 37071664]; SLX9 (BioGRID) [PMID 34780483]; SMC1A (IntAct/BioGRID) [PMID 20159591].
ATRX interacts with SMC2 (BioGRID) [PMID 34162889]; SMC3 (IntAct) [PMID 20159591]; SNW1 (IntAct/BioGRID) [PMID 20467437]; SPIN3 (BioGRID) [PMID 24981860]; SSRP1 (BioGRID) [PMID 23329831, 34162889, 34780483, 35271311]; STAU1 (BioGRID) [PMID 30948266]; SUMO2 (BioGRID) [PMID 19394292, 32786267]; SUPT16H (BioGRID) [PMID 23329831, 34162889, 34780483, 35271311]; SUPT5H (BioGRID) [PMID 34162889]; SVIL (BioGRID) [PMID 20309963]; TBK1 (BioGRID) [PMID 37506885]; TCERG1 (BioGRID) [PMID 34162889]; TFAP2A (BioGRID) [PMID 34780483]; THAP4 (BioGRID) [PMID 34162889]; TIPARP (BioGRID) [PMID 35439318]; TMPO (IntAct/BioGRID) [PMID 26496610]; TNIK (IntAct) [PMID 31413325]; TONSL (BioGRID) [PMID 24981860]; TP53 (BioGRID) [PMID 12750285, 23329831, 28875283]; TRIM28 (BioGRID) [PMID 27029610]; TRIM67 (BioGRID) [PMID 36215168]; VIRMA (BioGRID) [PMID 29507755]; WDR1 (IntAct/BioGRID) [PMID 28514442, 33961781]; WRN (BioGRID) [PMID 17118963]; WRNIP1 (BioGRID) [PMID 34162889].
ATRX interacts with WWOX (BioGRID) [PMID 31180492]; XRCC5 (BioGRID) [PMID 23329831]; XRCC6 (BioGRID) [PMID 23329831, 30585729]; YBX3 (BioGRID) [PMID 34162889]; ZBED1 (BioGRID) [PMID 22021382]; ZBTB21 (BioGRID) [PMID 34162889]; ZBTB4 (BioGRID) [PMID 34780483]; ZFHX4 (BioGRID) [PMID 34780483]; ZMAT2 (BioGRID) [PMID 34780483]; ZMYM2 (BioGRID) [PMID 34780483]; ZMYND8 (IntAct/BioGRID) [PMID 21653829, 34780483]; ZNF274 (BioGRID) [PMID 27029610]; ZNF281 (BioGRID) [PMID 34780483]; ZNF512B (BIND/IntAct/BioGRID) [PMID 15231748]; ZNF592 (BioGRID) [PMID 34780483]; ZNF687 (BioGRID) [PMID 34780483]; ZRANB1 (BioGRID) [PMID 35944360].
ATRX is in a complex with DAXX (CORUM) [PMID 12953102, 14990586].